Organism: Homo sapiens
Source: Harmonizome dataset Pathway Commons Protein-Protein Interactions
Set type: interacting protein
Association: protein-protein associations from low-throughput or high-throughput protein-protein interaction data
Measurement: association by data aggregation

Genes (641):
AAK1, ABL2, ABLIM1, ACOT8, ACOX1, ACOX3, ACTB, ACTL6A, ACTN4, ADAM28, ADK, AFF4, AGAP3, AGRN, AHNAK, AIMP1, AIMP2, ALB, ALDH3A2, ALK, ALPK3, ALYREF, AMPD2, ANKRD28, ANXA2,
AP2A1, AP2M1, APOB, ARAF, ARG1, ARHGAP9, ARHGEF2, ATF2, ATP5F1A, AURKA, AURKB, AZI2, BAD, BAIAP2, BCAP31, BEND3, BLTP3B, BMP2K, BMPR1A, BRAF, BRD4, BTK, C11orf58, C2CD5, CAD,
CALCOCO2, CAMK2D, CAMK2G, CAMKK1, CAMKK2, CAT, CBL, CCDC102B, CCDC6, CCDC88A, CCNH, CCNT1, CCT2, CCT3, CCT6A, CCT7, CDC25C, CDC42EP1, CDC5L, CDK13, CDK16, CDK17, CDK18, CDK2, CDK3,
CDK5, CDK7, CDK9, CENPF, CEP170, CEP170B, CEP85L, CERT1, CKAP4, CLASP1, CLASP2, CLK1, CLTC, COL8A1, COPA, COPB1, COPB2, COQ8A, CRTC2, CRTC3, CSE1L, CSK, CSNK1A1, CSNK1D, CSNK1E,
CSNK2A1, CSNK2A2, CSNK2B, CYFIP1, CYFIP2, CYLD, DARS1, DCAF7, DCD, DDR1, DDX21, DDX5, DDX6, DENND1A, DENND4A, DENND4C, DGKZ, DHX15, DHX9, DLAT, DLST, DMTN, DNAJC10, DOCK11, DOCK7,
DOK1, DOK2, DSC1, DSG1, DSP, DST, DTNA, DYNC1H1, DYNC1I2, DYNC1LI1, DYNC1LI2, DYNLL1, DYRK1A, EDC3, EEA1, EEF1D, EEF1G, EFTUD2, EGFR, EIF2AK1, EIF2AK4, EIF3A, EIF3B, EIF3C, EIF3E,
EIF3F, EIF3I, EIF3J, EIF3L, EIF4B, EIF4E2, ELAVL1, EPB41L3, EPHA1, EPHB2, EPHB3, EPHB4, EPPK1, EPRS1, EXO1, EXOSC10, FER, FLG2, FLNB, FN3K, FOXO3, FUCA1, GAK, GANAB, GAPDH,
GAPVD1, GARRE1, GCN1, GEMIN5, GIGYF1, GIGYF2, GJA5, GNL3, GOLGA2, GOLGB1, GPRASP1, GPRC5A, GRIP1, GSK3A, GSK3B, GTF2I, H1-1, H4C6, HCK, HDAC1, HDAC4, HDAC5, HDAC6, HDAC7, HEBP1,
HECW2, HGS, HNRNPA1, HNRNPA2B1, HNRNPA3, HNRNPAB, HNRNPC, HNRNPD, HNRNPDL, HNRNPF, HNRNPH1, HNRNPK, HNRNPL, HNRNPM, HNRNPR, HNRNPU, HNRNPUL1, HNRNPUL2, HRNR, HSD17B4, HSP90AA1, HSP90AB1, HSPA1B, HSPA5, HSPA8,
HTATSF1, IARS1, IDS, IKBKE, ILF2, ILF3, INSL6, IPO7, IQGAP1, IRF7, IRS2, IRS4, ITGB4, ITK, ITPR3, JAK1, JAK2, JAK3, JUP, KARS1, KIAA0930, KIAA1671, KIF13B, KIF1B, KIF1C,
KIF23, KIF5B, KIT, KLB, KLC2, KLC4, KRT1, KRT10, KRT13, KRT14, KRT15, KRT16, KRT17, KRT18, KRT19, KRT2, KRT5, KRT6A, KRT6B, KRT7, KRT73, KRT74, KRT77, KRT8, KRT80,
KRT9, KSR1, KTN1, LARP1, LARS1, LATS1, LGALS3BP, LIMA1, LMNA, LMNB1, LMO7, LSM14A, LUZP1, LYN, MAP2, MAP2K1, MAP2K2, MAP2K4, MAP2K7, MAP3K1, MAP3K11, MAP3K2, MAP3K3, MAP3K4, MAP3K5,
MAP4, MAP4K2, MAPK1, MAPK14, MAPK3, MAPK8, MAPK8IP3, MAPK9, MAPT, MARK2, MARK3, MARK4, MAST2, MATR3, MELK, MEP1B, MET, MRE11, MST1, MTIF2, MTMR12, MTREX, MVP, MYBBP1A, MYH9,
MYLK, NADK, NAP1L1, NAT10, NAV1, NCK2, NCKAP1, NCKIPSD, NEK11, NEK9, NELFA, NELFB, NF1, NIP7, NLK, NONO, NOP2, NPM1, NQO2, NSUN2, NTRK1, NUCLEOLIN, NUMA1, PABPC1, PABPC4,
PAK4, PARD3, PARD6A, PARD6B, PARD6G, PARP8, PDHB, PDLIM5, PDPK1, PDX1, PFKFB2, PFKP, PHLDB2, PHLPP1, PI4KB, PIK3C2A, PIK3R2, PIM1, PKM, PKMYT1, PKN1, PKN2, PKP2, PLCB2, PLCG1,
PLEC, PLEKHA5, PLEKHA7, PMPCA, PNMA1, PNMA2, PPFIA1, PPFIBP1, PPIB, PPM1H, PPP2R5D, PPP2R5E, PPP6R3, PRDX1, PRKAA1, PRKAA2, PRKAB1, PRKAB2, PRKAG1, PRKAG2, PRKCA, PRKCB, PRKCD, PRKCI, PRKDC,
PRMT1, PRPF19, PRPF4, PRPF6, PRPF8, PSMA2, PSMA6, PSMA7, PSMC1, PSMC2, PSMC3, PSMC4, PSMC5, PSMC6, PSMD1, PSMD12, PSMD2, PSMD3, PTBP1, PTK2, PTK2B, PTPN13, PTPN14, PTPN18, PTPRK,
PUF60, PUM1, QARS, R3HDM1, R3HDM2, RAB11FIP1, RAB11FIP2, RAB35, RACK1, RAD17, RAD50, RAF1, RALGPS2, RANBP2, RANGAP1, RAPGEF6, RARS1, RASAL2, RASSF8, RBBP7, RBM45, RBM8A, RBMX, REEP4, RICTOR,
RIPK2, RPL10, RPL10A, RPL11, RPL12, RPL13, RPL13A, RPL14, RPL15, RPL17, RPL18, RPL18A, RPL19, RPL23, RPL23A, RPL24, RPL27, RPL3, RPL30, RPL31, RPL4, RPL5, RPL7, RPL7A, RPL8,
RPLP0, RPN1, RPN2, RPS10, RPS11, RPS12, RPS13, RPS14, RPS15A, RPS16, RPS18, RPS19, RPS2, RPS20, RPS23, RPS24, RPS25, RPS26, RPS27, RPS28, RPS3, RPS3A, RPS4X, RPS5, RPS6,
RPS6KA1, RPS6KA2, RPS6KA3, RPS6KA4, RPS6KA6, RPS7, RPS8, RPS9, RPSA, RRBP1, RTKN, RUVBL1, RUVBL2, SACK1A, SACK1B, SACK1H, SAMD4A, SAMD4B, SCRIB, SERBP1, SERPINB12, SF3A1, SF3B1, SF3B2, SF3B3,
SF3B4, SFN, SFPQ, SH3GL3, SH3PXD2A, SH3RF1, SH3RF3, SHC1, SHKBP1, SHROOM3, SIK2, SIK3, SIPA1L3, SLK, SMARCA4, SMC2, SMC4, SMC6, SNRNP200, SNRNP40, SNRPA1, SNRPB2, SNRPD2, SNRPD3, SNRPE,
SNTB2, SOCS1, SOCS5, SORBS1, SORBS2, SPEG, SPR, SPTAN1, SPTBN1, SQSTM1, SRC, SRGAP2, SRP14, SRRM2, STAM, STAT3, STK10, STK11, STK3, STK33, STK4, SUB1, SURF4, SYK, SYNCRIP,
TANC2, TANK, TAOK1, TAOK3, TBC1D1, TBC1D22A, TBC1D22B, TBC1D4, TBC1D5, TBK1, TEC, THOC2, TMX1, TNIK, TNK1, TNK2, TNPO1, TP53BP1, TP53BP2, TPD52L1, TPR, TRIM28, TRIM32, TSC2, TTC28,
TTN, TUBA1B, TUBA1C, TUBA4A, TUBB, TUBB3, TUBB4B, TUBG1, TYK2, UBA52, UBASH3A, UBC, UCHL1, ULK3, UPF1, UPF3B, USP20, USP21, USP48, USP54, USP8, UTP18, UTRN, VIPAS39, VPS33B,
WEE1, WNK1, XPO1, XRCC6, XRN2, YBX1, YES1, YWHAB, YWHAE, YWHAG, YWHAH, YWHAQ, YWHAZ, ZCCHC8, ZFP36L2, ZNF326

Gene list: MARK1
MAP/microtubule affinity-regulating kinase 1.  (NCBI Entrez Gene Database, 4139)
Link: http://www.ncbi.nlm.nih.gov/gene/4139
